Organism: Bos taurus
Source: Gene Ontology annotations
Aspect: biological process
Evidence codes: IBA biological aspect of ancestor; IEA electronic annotation

Genes annotated directly (1):
- ZDHHC5 (zinc finger DHHC-type palmitoyltransferase 5): involved in, IBA; IEA

Further genes annotated to more specific terms (64):
- ADCY7 (adenylate cyclase 7)
- ANKRD17 (ankyrin repeat domain 17)
- BRCC3 (BRCA1/BRCA2-containing complex subunit 3)
- BTK (Bruton tyrosine kinase)
- CASR (calcium sensing receptor)
- CCDC134 (coiled-coil domain containing 134)
- CD14 (CD14 molecule)
- CD36 (CD36 molecule (CD36 blood group))
- CYBA (cytochrome b-245 alpha chain)
- DHX58 (DExH-box helicase 58)
- EGFR (epidermal growth factor receptor)
- F2RL1 (F2R like trypsin receptor 1)
- HERC5 (HECT and RLD domain containing E3 ubiquitin protein ligase 5)
- HMGB1 (high mobility group box 1)
- HSP90B1 (heat shock protein 90 beta family member 1)
- IFI35 (interferon induced protein 35)
- KAT2A (lysine acetyltransferase 2A)
- LATS1 (large tumor suppressor kinase 1)
- LATS2 (large tumor suppressor kinase 2)
- LBP (lipopolysaccharide binding protein)
- LYN (LYN proto-oncogene, Src family tyrosine kinase)
- MARCHF5 (membrane associated ring-CH-type finger 5)
- MARK4 (microtubule affinity regulating kinase 4)
- MAVS (mitochondrial antiviral signaling protein)
- MFHAS1 (multifunctional ROCO family signaling regulator 1)
- MUL1 (mitochondrial E3 ubiquitin protein ligase 1)
- MYD88 (MYD88 innate immune signal transduction adaptor)
- MYO1F (myosin IF)
- NAGK (N-acetylglucosamine kinase)
- NEK7 (NIMA related kinase 7)
- NR1H3 (nuclear receptor subfamily 1 group H member 3)
- OR6A2 (olfactory receptor family 6 subfamily A member 2)
- PIKFYVE (phosphoinositide kinase, FYVE-type zinc finger containing)
- PPP2CA (protein phosphatase 2 catalytic subunit alpha)
- PRKD1 (protein kinase D1)
- PTPN22 (protein tyrosine phosphatase non-receptor type 22)
- PUM1 (pumilio RNA binding family member 1)
- PUM2 (pumilio RNA binding family member 2)
- RNF39 (ring finger protein 39)
- RSAD2 (radical S-adenosyl methionine domain containing 2)
- RTN4 (reticulon 4)
- SLC15A3 (solute carrier family 15 member 3)
- SLC15A4 (solute carrier family 15 member 4)
- SLC19A1 (solute carrier family 19 member 1)
- SLC46A2 (solute carrier family 46 member 2)
- SYK (spleen associated tyrosine kinase)
- TASL (TLR adaptor interacting with endolysosomal SLC15A4)
- TICAM2 (TIR domain containing adaptor molecule 2)
- TIRAP (TIR domain containing adaptor protein)
- TLR4 (toll like receptor 4)
- TLR6 (toll like receptor 6)
- TLR7 (toll like receptor 7)
- TLR8 (toll like receptor 8)
- TLR9 (toll like receptor 9)
- TRIM10 (tripartite motif containing 10)
- TRIM15 (tripartite motif containing 15)
- TRIM3 (tripartite motif containing 3)
- TRIM69 (tripartite motif containing 69)
- USP50 (ubiquitin specific peptidase 50)
- WDFY1 (WD repeat and FYVE domain containing 1)
- ZC3HAV1 (zinc finger CCCH-type containing, antiviral 1)
- ZDHHC1 (zinc finger DHHC-type containing 1)
- ZDHHC9 (zinc finger DHHC-type palmitoyltransferase 9)
- ZNRF1 (zinc and ring finger 1)

GO term: positive regulation of pattern recognition receptor signaling pathway
Any process that decreases the rate, frequency or extent of a pattern recognition receptor signaling pathway.
Identifier: GO:0062208
Parent terms: is a positive regulation of signal transduction; is a positive regulation of innate immune response; is a regulation of pattern recognition receptor signaling pathway
Regulates: positively regulates pattern recognition receptor signaling pathway
Child terms with annotated genes: positive regulation of toll-like receptor signaling pathway (2); positive regulation of toll-like receptor 2 signaling pathway (4); positive regulation of toll-like receptor 3 signaling pathway (4); positive regulation of toll-like receptor 4 signaling pathway (11); positive regulation of toll-like receptor 7 signaling pathway (4); positive regulation of toll-like receptor 8 signaling pathway (2); positive regulation of toll-like receptor 9 signaling pathway (13); positive regulation of nucleotide-binding domain, leucine rich repeat containing receptor signaling pathway (4); positive regulation of inflammasome-mediated signaling pathway (22); positive regulation of cGAS/STING signaling pathway (13); positive regulation of MDA-5 signaling pathway (2); positive regulation of RIG-I signaling pathway (6)
